# coronary restenosis

Organism: Rattus norvegicus
Source: Alliance of Genome Resources disease annotations
Evidence codes: IDA direct assay; IEA electronic annotation; IEP expression pattern

Recurrent narrowing or constriction of a coronary artery following surgical procedures performed to alleviate a prior obstruction.

Associated genes (17):
- Bche (butyrylcholinesterase): implicated via orthology, IEA based on BCHE (Hsa)
- Cxcr3 (C-X-C motif chemokine receptor 3): marker via orthology, IEA based on CXCR3 (Hsa)
- Mbl2 (mannose binding lectin 2): implicated via orthology, IEA based on MBL2 (Hsa)
- Tp53 (tumor protein p53): implicated via orthology, IEA based on TP53 (Hsa)
- Tnf (tumor necrosis factor): implicated via orthology, IEA based on TNF (Hsa)
- Myc (MYC proto-oncogene, bHLH transcription factor): implicated, IDA PMID:7955204
- Hmox1 (heme oxygenase 1): implicated via orthology, IEA based on HMOX1 (Hsa)
- Itgb2 (integrin subunit beta 2): implicated via orthology, IEA based on ITGB2 (Hsa)
- Mmp7 (matrix metallopeptidase 7): marker, IEP PMID:21139058
- Npy5r (neuropeptide Y receptor Y5): marker, IEP PMID:12689918
- Cxcl10 (C-X-C motif chemokine ligand 10): marker via orthology, IEA based on CXCL10 (Hsa)
- Spp1 (secreted phosphoprotein 1): implicated via orthology, IEA based on SPP1 (Hsa)
- Cdh13 (cadherin 13): marker, IEP PMID:12376824
- Oaz1 (ornithine decarboxylase antizyme 1): implicated via orthology, IEA based on OAZ1 (Hsa)
- Ucp3 (uncoupling protein 3): implicated via orthology, IEA based on UCP3 (Hsa)
- Mapk1 (mitogen activated protein kinase 1): implicated, IDA PMID:15583728
- Lox (lysyl oxidase): implicated, IDA PMID:15218472

Identifier: DOID:4247
Synonyms: coronary restenoses
Parent terms: is a coronary stenosis
